identical protein binding
Macaca mulatta, Gene Ontology annotations

Binding to an identical protein or proteins.

Identifier: GO:0042802
Synonyms: isoform-specific homophilic binding
Parent terms: is a protein binding
Child terms with annotated genes: protein homodimerization activity (549)
Aspect: molecular function
Further genes annotated only to more specific terms: 355
Evidence codes: IBA biological aspect of ancestor; IEA electronic annotation; IPI physical interaction; ISS sequence or structural similarity

Genes annotated directly (6):
- DPYSL3 (dihydropyrimidinase like 3): enables, ISS
- CTPS2 (CTP synthase 2): enables, IBA; IEA
- TRIM5 (tripartite motif containing 5): enables, IPI with TRIM5 PMID:16254380; IEA
- SLC6A4 (solute carrier family 6 member 4): enables, ISS
- CTPS1 (CTP synthase 1): enables, IBA; IEA
- AXIN1 (axin 1): enables, IBA; IEA

Genes annotated directly: enables, IEA (1288):
MAP3K7, CBLN1, LY6G6C, LMNB2, FSD1, MIEF1, NFE2L1, DDX21, SMG9, LRP6, RAB11FIP3, VASP, SRPX2, RTRAF, HSP90AB1, ZHX2, FRS3, TCL1A, PTPRG, CRMP1, RNF5, CLCN5, ESR1, BCHE, YIPF6,
GHR, RPRD1B, PRPS2, PRMT5, TARBP2, NCR3, MAP3K5, ICOSLG, SAT2, BNIPL, CEBPB, GNPNAT1, HGD, KIF24, STAT6, EPS15, NR3C1, WTAP, CST3, CTH, RPL22, HNRNPU, NFKB1, SIRAL1, PACSIN3,
PGR, HEXB, PLK4, MIS18A, ZNF408, DNM1, A0A1D5R8D2, PSMC3, SH3GL1, APLP2, TLR1, CFHR5, FBN1, RACK1, TGM1, ASGR1, CASQ1, DFFB, VWA2, FBXW7, ATP6V1C2, SKI, TARS1, PKD2, RAF1,
IFI27, ZNRD2, CS, CD3E, DGKD, STK4, MCM6, PRMT8, PGBD1, TASP1, LRRC8A, TENM4, P2RX2, BTBD3, IKZF3, PRDX6, CLDN16, ANGPT1, HELT, ADIPOR1, HCN1, S100B, GMDS, JMJD6, SHKBP1,
SULT4A1, ESAM, GJB2, SNX33, MTSS1, TMEM38B, CTSE, KDM6A, EMILIN1, TRAF2, PACSIN1, JUN, RIGI, MYPOP, ZFYVE26, UCK2, PSMA7, TDO2, LOC719351, PCSK1, PFKL, SLAMF1, IRF5, SEPHS1, HTRA2,
UAP1, GSTO2, PDGFB, DDIT3, ZBTB16, JAK2, FOXJ2, BTK, IFI35, HSP90AA1, MYOM1, RBCK1, IGFBP6, RBPMS2, A0A5F7ZUN3, CYSRT1, PLXNA2, HNRNPK, TP73, PEX14, CD2AP, PHF1, HSD17B14, ZNF114, SOX10,
HTR2A, KCNK13, DRAP1, CEP20, PLEKHA3, FN1, LZTFL1, BRAP, BLTP3A, UBQLN1, HOOK1, RPIA, L3MBTL3, TNFSF10, NLGN2, MYOM3, EPM2A, NAMPT, MAGED1, NISCH, HADH, TLE1, SNRPA, UBE2G2, GLTP,
MEFV, ZNF24, CASP2, TAT, FOXC2, HEXIM2, COL1A2, SLC25A13, TIRAP, DRG1, PALS1, SNX1, FKRP, CEP57, TP53, ACP3, KCNK16, PRAG1, AQP3, DMRT2, SUPV3L1, TRAIP, SMAD4, DCTD, DDX39A,
GLRX3, CD300LB, ERN1, CFH, RALYL, ME1, RIPK1, ORAI1, CLEC2A, GAD1, CCNC, BLMH, BTBD1, TMEM115, ACTG1, SETX, RRM2B, PRDX3, HVCN1, S100A4, LEPROTL1, PRPS1, SOX13, CCDC66, DLK2,
SYT11, CCT7, PSMD4, ERG28, HCN2, ABCD1, IER5, CAD, LECT2, CRYAA, GREM2, CIDEB, AIRE, ZP4, GPR151, NELL2, LUC7L, CALHM2, SUDS3, HARS1, JAM3, GTPBP2, OLR1, LTBR, GPR152,
TRIM29, MNS1, POU3F2, CDH1, RASSF3, ACTB, TRPA1, FGFR1, CCDC6, ROPN1, POLG2, SLC16A2, OLIG2, RAB11FIP2, CLDN3, LOC715623, MAPK1, NECAB1, PPFIBP2, CEP104, EPOR, DPY30, IRAK1, AGR2, FOXP3,
THRSP, MCPH1, CREB3L3, MAT2A, ATF4, SPTBN5, HDAC5, SLK, G6PD, SLC4A4, MESD, ZP2, GLE1, SH3GL3, AICDA, TSLIG3B, TRAF3, TERT, TP63, SMAD6, CHL1, PEAK1, TRIP10, TPCN1, GFAP,
KCNH2, KHDRBS3, RAD51, BIRC2, SLC16A7, GAPDH, HSBP1, HSCB, TLR4, EPCIP, PIK3AP1, ACADVL, TNFRSF10A, OIP5, UPP2, TSSK4, GCH1, LOC701946, TRPV4, NLRC4, EPRS1, DAPK1, PICK1, KCTD6, WRAP53,
CCNB1IP1, MBD2, OPTN, SNRNP200, EGFR, MSI1, FHIT, CUL3, MAPK3, ZFYVE27, SH3GL2, ARFIP2, SYN1, HTRA1, ADRA1D, SAT1, VCP, SHMT2, AKT1, THAP1, APCS, SCUBE1, LOC711101, SPAG9, CREB3,
MFN1, MTOR, PTX3, GNMT, HPRT1, RAB9B, TLR2, CLEC2B, TRIM27, TRIM72, EPDR1, ST8SIA3, GMEB2, NKAPD1, ACACB, ABCB7, FAM161A, NMRAL1, ZDHHC17, ANO1, LRRK2, CCDC92, ZBTB2, CDC42, TJP2,
ALAS1, PRDX1, GBP3, SH3GLB2, MAP3K13, CTBP1, ALB, CASP8, FECH, C1QTNF6, KCTD10, HMGCS2, DCTPP1, PFKM, PPM1H, F6Z8S4, CD53, CEBPG, LDLR, CRYBB2, NMI, SOD2, TRMT10C, PHYKPL, SNX9,
FAP, MCOLN1, SSNA1, PYCARD, CRLF3, PUF60, SOD1, SEPTIN5, TCF4, ATG101, CAMK2A, HCN4, TGFBI, MAF, NAXE, TRAF6, VWF, PCBD1, APOH, GFUS, GABRB3, SDCBP2, ALDH5A1, GPX3, ERBB3,
CDH8, ALK, TRAF1, DMBX1, TRPV6, ANXA4, P4HA1, CHMP4B, AMD1, CGGBP1, BCL6, FGFR3, P2RX4, CAMK2B, LNX2, TMEM38A, S100A16, TNS2, KHDRBS1, VPS41, SRR, BCL2L1, TERF1, KASH5, NQO1,
FHOD1, TWNK, DYNC1H1, RIPK2, PSME2, LCE5A, MET, DAO, HGF, HMBOX1, CCL5, UHRF1, ACADM, RAB9A, HGS, STIL, STAT2, TRA2B, RPP21, RASGRP1, PRPSAP2, TRIM50, PYGL, CCR5, ULK1,
ESYT1, TNF, TMEM79, TRAF5, FLNB, PIP, EIF3F, LOC100425407, FIS1, TRAF4, PEX11B, TOR1B, GMEB1, LOC713600, TOR2A, SBF2, UBA3, DECR1, KCNK1, INS, DHX8, SANBR, MALT1, USP4, MAFB,
HAND1, MGST2, C9H10orf88, APOA1, AHI1, GRIPAP1, C1QB, RBM10, KLHL2, CD6, SFTPC, ALDH4A1, ITLN1, DISC1, IFIT3, TTR, EIF2B1, FKBP6, FLAD1, ABCD4, EMG1, CDH23, SPOPL, PPP1R13L, ATL1,
TG, GRIN3A, RAD50, GATA3, EMSY, BOLL, MIXL1, TDH, NRBP1, KCTD13, CSF1, STAC3, CBX5, MFF, SACS, HSF1, POU2F3, RPL7, EPM2AIP1, CASTOR2, KDM1A, VSIR, DYNLRB1, SP4, CD300LF,
AOX1, ZNF3, LCK, ADAMTS5, APOBEC3G, DIAPH1, SLC9A3, MNT, TRIM22, UBQLN2, GCG, CRYAB, RASEF, H2BC10, PHB2, C1H1orf50, SLC31A1, KIF5B, EWSR1, EIF2AK3, HINT3, LYZ, TRIM32, APOA4, DCXR,
CRYBA4, FCHO2, TYSND1, NR4A1, SUMF1, PRTG, ADSL, ACY3, KCTD11, ATM, LDB1, SYT9, DRD4, TRIM66, HPCA, SLC9A1, KMT2A, DNPEP, KCTD17, CADM1, PTK6, VPS9D1, TBK1, CTNNA1, TRPV3,
GRB7, MVP, EPHA4, DACT3, ZNHIT6, EZR, DHPS, MCM10, CEP55, GRHL2, RASAL3, SH3GLB1, PIP4K2C, MCEMP1, GARS1, C1QL3, UGP2, WRNIP1, CLEC17A, UBASH3B, SEPTIN7, UNC45A, TNPO3, RNF135, DESI1,
CD3G, GRAMD2B, SLC2A1, PRNP, SIL1, FATE1, USH2A, BBOX1, DAB2IP, SLC1A1, TRIM23, CASP6, IGF1R, SEPTIN12, STOM, TNN, ACVR2A, HNF1B, NOD1, KLHL7, ENG, RBBP8, VPS4B, HOOK2, BEST1,
PRPSAP1, HAS2, PCYT1A, KCNK12, EMILIN3, DAPK2, ARMC9, APOBEC2, FABP5, SCUBE3, NUP35, MAVS, ROBO1, NTSR1, ALS2, ANXA2, HTRA3, GPX4, NAPEPLD, INCA1, PRPF19, TM6SF2, DERL1, TMEM190, SACK1A,
ROPN1L, SUN2, PARP1, MRAP, TSC22D1, APCDD1, TFRC, COMMD1, MON2, ALDOA, BORCS6, CRYBA2, TEK, SNX2, EHD2, HEY2, ATF2, THOC1, GIMAP2, CALHM1, THG1L, PRDM6, APBA2, ACTN3, LRRK1,
IAH1, NFKBIA, TMX2, CHEK2, CRYZL1, ABCG4, OLFML2A, ETHE1, PNMA5, BCL10, PAICS, PYCR1, PTS, EPHB2, SLAMF6, CLDN1, MITD1, F6TSW2, GSS, GJB1, TRIP13, EHD1, GSTA4, ZKSCAN4, SLC39A4,
BABAM1, ESD, AHCYL1, IKBKB, C1QTNF2, DPP9, BECN1, ERCC4, DDX39B, NIF3L1, GDF7, RELB, PCNA, MEP1B, SNX16, MBL2, TLR10, ALDH18A1, GCC2, RNF20, APPL1, FICD, CREBZF, MMUT, DNMT3A,
AGER, GLUL, SFRP1, NCAM2, C1S, SHMT1, STING1, CALCA, GFOD1, FGFR1OP2, PM20D2, AMOTL1, ZBED4, COL1A1, SELENOK, DAAM1, GRIP1, PADI3, CORO1A, TLK2, MARCKS, GP1BB, THAP4, KIF1A, LRRC41,
SKP2, DVL1, KEAP1, ZNF792, DVL2, NPR2, DNAL4, ASL, ANO6, APEH, BRCA2, DYNLT3, SMARCA4, RBKS, GPHN, BAIAP2, HEXIM1, HCFC1, CAT, CORO1B, NAB2, XIAP, GPR62, MUL1, RELA,
PKD2L1, CEP70, SMAD3, TNFSF18, ZBTB9, UXS1, NOL12, MDM2, TAF5, EID2B, SDC2, PTPRE, ZNF572, KCTD21, NT5C2, HIP1R, IKBKE, ACTN2, SP1, KLHL12, MS4A1, TPD52L1, KIF9, TNFSF11, MYC,
HPGD, KCNK9, NOL3, NTRK1, CEP290, MAPRE1, MAX, ATXN1, PRPF3, AMPD1, MRE11, PSME3, CD84, KCTD12, AMELX, CASKIN1, BIN1, MRM3, NDE1, HNRNPH1, ZNF837, RYR2, MID1IP1, SH3BP4, MMAA,
TTN, CREB1, HJURP, LTC4S, IGF2R, ADRB2, HOMER3, ATG16L1, UPP1, ZSCAN32, C1QL2, TMCC3, SIRT1, PIK3CG, PDZK1, SLC27A1, C1QL4, CYBRD1, FCER1G, PGAM2, STAT4, KCTD9, GMCL1, PLEC, AMFR,
VSTM2A, KDR, DCP1A, RAB3IL1, THAP7, ARID3A, ETS1, SYN2, STK10, TARDBP, SSBP1, FOXO4, SGTA, BMP1, VAC14, RNF4, MKLN1, STX1A, TPK1, CEP85, FXR2, PSTPIP1, TGFB1, RIOX2, EIF3J,
EIF2AK2, NRN1L, ASMT, GRPEL1, EXOSC8, APP, RNF41, NOTCH3, NOP53, MAFG, IMPA1, SPATA24, ZBED1, OLFML2B, ADIPOQ, ABCB10, NUTF2, DNM1L, BRK1, TTK, MCIDAS, PPCS, APLP1, MPZL1, NAF1,
CAVIN1, NHERF1, NDEL1, HOXA1, MDFI, GPSM2, PPP5C, ZBTB7B, TLR3, HNF1A, NONO, DCPS, GRM5, SNX8, FSBP, PRDX4, ABI3, TRIM4, YWHAE, LY6G5C, GPR139, C1QTNF3, MIPOL1, TIMM8A, NPL,
S100A2, SMPD3, TNIP1, MID1, SMAD2, ALDH7A1, M1AP, OGA, FNBP1, ACYP2, ALCAM, IL12B, CSK, CLCC1, ZCCHC17, FTH1, SCHIP1, STAT5B, SLC9B2, NMNAT1, ACADSB, ATL3, PRKN, TFAP2E, YWHAB,
CCDC91, DGCR8, CEP57L1, TRIM8, BCL2, ZBTB26, NRN1, MTMR2, AGXT, SPATA18, CDH2, LNPK, MBIP, PRKD1, FBLN1, KCNJ2, DEUP1, CNR1, BLM, NUDT21, E2F8, NECTIN2, LCN2, KARS1, CDA,
FADD, SDSL, S100A12, SMARCB1, MRFAP1L1, SLAMF7, ATF1, NECTIN4, CD4, TOPBP1, PMEL, NT5C, APIP, RILPL2, MCOLN2, LONP1, TK1, LNX1, WAS, KLRK1, KCTD5, TNC, CHAF1A, SMAD1, SEC13,
CSRP3, SRRM4, GABPB2, NUFIP1, EED, CENPC, CEP135, LOC106992334, FBXO28, GDF5, TRIM21, PRMT1, CARS1, ILDR1, DMRTA2, SLC30A2, FYN, BLOC1S6, IDH1, ANGPTL7, PADI4, RENBP, ZNF48, MSI2, USP15,
PNPT1, NDC80, LOC716890, MAP3K11, PRRC1, MYBPC3, HMG20A, TMEM43, CD226, DNPH1, MAPRE3, CBLL1, MMP9, MVK, SQSTM1, DES, B2M, XBP1, MYH9, ITGA2B, PADI6, IKBKG, IGHMBP2, HOOK3, SAFB2,
RGMB, STAT1, PRF1, COL2A1, ATF6, CRP, KIRREL2, HMGXB4, CASC3, TRPM8, TRADD, HSF4, NEFL, STK3, TAF9, GIMAP7, SYP, SUB1, ATF3, TIGIT, ARID5A, TRIM68, NFIL3, ARRDC1, SNCAIP,
HMOX1, MICALL1, TRIM3, KCTD20, SF1, TLR6, ALAD, TAF1D, TIMELESS, IK, CDC5L, TRIM41, NUP153, PC, GIPC2, OAT, HACL1, RAG1, HTR2C, DRD2, PLA2G6, CD69, PRPF31, UBQLN4, FMR1,
CD79A, PHC2, PAK2, ZRSR2, TXNRD1, SPG11, RAD52, GKAP1, OXSR1, BRCA1, OFD1, MTPAP, RAD18, VEGFD, NUDT5, GALE, NUCLEOLIN, TAF10, NECTIN1, TSN, FGFRL1, GIPC1, TYR, OPLAH, PAFAH1B1,
CDH13, XRCC4, IAPP, USH1G, DYNLT1, GRB2, SERPINA1, HSF2, TFG, ASPA, RXRA, APBA1, DAZAP2, IL6ST, SDC3, RHCG, TPCN2, SMURF2, SLC25A12, PTPRM, CEACAM16, NOTCH1, RB1, CDR2L, SLC30A7,
WHRN, HTR3A, MUC20, HSPB1, CPAP, SPOP, DMRTA1, CLK3, SDCBP, VEGFA, KATNAL1, ITGB3, ANXA6, CBX1, E2F7, CLK2, TLNRD1, TRIML2, SERPINC1, TNFAIP1, XRN2, ANGPTL4, MAT1A, TRIM6, ACACA,
NHERF2, EDC3, NT5E, AIM2, PLIN5, ACE2, SP100, CD3D, KCNRG, TP53BP2, MPC2, SAV1, TUBA4A, ISCA2, RABAC1, IRF3, SUN1, ERBB2, NFE2, VIM, HAS3, SAMHD1, USP2, STAT3, RUVBL2,
TRIM55, DPP4, BNIP3L, CHKA, VIL1, PLK1, BRAF, SLBP, FKBP8, BST2, SYT16, CD2, INHBA, SFN, CD38, CAP2, MAPRE2, ZBTB48, UGDH, ACHE, MX1, APAF1, PARK7, YWHAG, SLIT2,
TNFAIP3, ACOT12, FOXP1, RRM1, WNT3A, HSPB8, MYD88, MAD1L1, HTT, SIAH1, GGPS1, ZNF618, GUCA1C, GRHL1, LYAR, APPL2, CDC42BPA, USF1, FOXP2, SORD, CD79B, SDC4, FOS, IL6, TMCC1,
DCTN2, RNF31, CCDC61, LOC100423831, ALDOB, YWHAZ, MATR3, CLDN11, PFKFB1, HTRA4, QPRT, DGAT1, MICU1

Genes annotated directly: enables, IEA; ISS (7):
- APOE (apolipoprotein E)
- MSTN (myostatin)
- MLC1 (modulator of VRAC current 1)
- SNCA (synuclein alpha)
- TGFB3 (transforming growth factor beta 3)
- DEFB1 (defensin beta 1)
- FBP1 (fructose-bisphosphatase 1)

Genes annotated directly: enables, IBA (4):
GNPDA1, GNPDA2, OTOP1, OTOP3
